# traversing start control point of mitotic cell cycle (GO:0007089)

Organism: Mus musculus
Source: miEAA, GO Annotations indirect mature

microRNAs (11):
- mmu-miR-466k
- mmu-miR-466m-5p
- mmu-miR-466d-5p
- mmu-miR-669m-5p
- mmu-miR-30a-5p
- mmu-miR-466i-5p
- mmu-miR-466n-5p
- mmu-miR-466l-5p
- mmu-miR-30c-5p
- mmu-miR-466h-5p
- mmu-miR-466j
